Organism: Homo sapiens
Source: GeneSigDB
Tissue: Lung
Study organism: Human
Platform: Clontech_Atlas_13K
Source paper: PMID 15256063, Table1a1

Genes (14):
- ABL2 (ABL proto-oncogene 2, non-receptor tyrosine kinase)
- ARAF (A-Raf proto-oncogene, serine/threonine kinase)
- ARHGAP4 (Rho GTPase activating protein 4)
- EGR1 (early growth response 1)
- ERBB4 (erb-b2 receptor tyrosine kinase 4)
- ITGB8 (integrin subunit beta 8)
- MAPK12 (mitogen-activated protein kinase 12)
- PKMYT1 (protein kinase, membrane associated tyrosine/threonine 1)
- PRODH (proline dehydrogenase 1)
- PTP4A1 (protein tyrosine phosphatase 4A1)
- RAD21 (RAD21 cohesin complex component)
- STK4 (serine/threonine kinase 4)
- TOP3A (DNA topoisomerase III alpha)
- TRIB2 (tribbles pseudokinase 2)

Signature: Lung_Yuan04_14genes
Table 1a. Alterations in Gene Expression in NCI-H522 Cells Treated by 5-Aza-dC: Genes downregulated by 5-aza-dC
